Organism: Mus musculus
Source: MSigDB 2026.2.Mm, GO biological process

Members (6):
- B3galt1 (UDP-Gal:betaGlcNAc beta 1,3-galactosyltransferase, polypeptide 1)
- B3galt2 (UDP-Gal:betaGlcNAc beta 1,3-galactosyltransferase, polypeptide 2)
- B4galt3 (UDP-Gal:betaGlcNAc beta 1,4-galactosyltransferase, polypeptide 3)
- Fa2h (fatty acid 2-hydroxylase)
- Gal3st1 (galactose-3-O-sulfotransferase 1)
- Ugt8a (UDP galactosyltransferase 8A)

Gene list: GOBP_GALACTOLIPID_BIOSYNTHETIC_PROCESS
galactolipid biosynthetic process
Exact source: GO:0019375
